GOBP_REGULATION_OF_MEIOTIC_CHROMOSOME_SEPARATION
Mus musculus, MSigDB 2026.2.Mm, GO biological process

regulation of meiotic chromosome separation

Exact source: GO:1905132

Members (5):
- Chfr (checkpoint with forkhead and ring finger domains)
- Mapk15 (mitogen-activated protein kinase 15)
- Mos (Mos proto-oncogene, serine/threonine kinase)
- Ttk (Ttk protein kinase)
- Zwint (ZW10 interactor)
